# ACRIVASTINE

Organism: Homo sapiens
Source: Probes & Drugs

Targets (6):
- ADRA1A (adrenoceptor alpha 1A): cellular pActivity 6.15
- HRH1 (histamine receptor H1): antagonist; biochemical pActivity 6.77; cellular pActivity 7.3; drug target
- OPRK1 (opioid receptor kappa 1): biochemical pActivity 4.8
- PTGS1 (prostaglandin-endoperoxide synthase 1): biochemical pActivity 5.38
- PTGS2 (prostaglandin-endoperoxide synthase 2): biochemical pActivity 4.52
- SLC6A4 (solute carrier family 6 member 4): biochemical pActivity 5.64
